# eye degenerative disease

Organism: Homo sapiens
Source: DISEASES (Jensen lab), knowledge channel; confidence from 1 to 5

Genes annotated directly: confidence 4, UniProtKB-KW (65):
- USH1C (USH1 protein network component harmonin)
- REEP6 (receptor accessory protein 6)
- NEK2 (NIMA related kinase 2)
- KIAA1549 (KIAA1549)
- MAK (male germ cell associated kinase)
- IFT140 (intraflagellar transport 140)
- CDH23 (cadherin related 23)
- BBS2 (Bardet-Biedl syndrome 2)
- TRNT1 (tRNA nucleotidyl transferase 1)
- PCDH15 (protocadherin related 15)
- MFRP (membrane frizzled-related protein)
- SLC4A4 (solute carrier family 4 member 4)
- IDH3A (isocitrate dehydrogenase (NAD(+)) 3 catalytic subunit alpha)
- MT-ATP6 (mitochondrially encoded ATP synthase 6)
- PRPF4 (pre-mRNA splicing tri-snRNP complex factor PRPF4)
- KIF3B (kinesin family member 3B)
- MYO7A (myosin VIIA)
- PEX7 (peroxisomal biogenesis factor 7)
- PCYT1A (phosphate cytidylyltransferase 1A, choline)
- SLC7A14 (solute carrier family 7 member 14)
- RP1L1 (RP1 like 1)
- TMEM216 (transmembrane protein 216)
- HKDC1 (hexokinase domain containing 1)
- ARSG (arylsulfatase G)
- WHRN (whirlin)
- PNPLA6 (patatin like domain 6, lysophospholipase)
- IFT172 (intraflagellar transport 172)
- AGBL5 (AGBL carboxypeptidase 5)
- ESPN (espin)
- HARS1 (histidyl-tRNA synthetase 1)
- ARHGEF18-2
- DHDDS (dehydrodolichyl diphosphate synthase subunit)
- TLR4 (toll like receptor 4)
- OFD1 (OFD1 centriole and centriolar satellite protein)
- PDZD7 (PDZ domain containing 7)
- HGSNAT (heparan-alpha-glucosaminide N-acetyltransferase)
- IMPG1 (interphotoreceptor matrix proteoglycan 1)
- ARHGEF18 (Rho/Rac guanine nucleotide exchange factor 18)
- EXOSC2 (exosome component 2)
- TMEM67 (transmembrane protein 67)
- HK1 (hexokinase 1)
- CEP78 (centrosomal protein 78)
- PRPS1 (phosphoribosyl pyrophosphate synthetase 1)
- ZNF408 (zinc finger protein 408)
- USH1G (USH1 protein network component sans)
- PHYH (phytanoyl-CoA 2-hydroxylase)
- PPP2R3C (protein phosphatase 2 regulatory subunit B''gamma)
- SCAPER (S-phase cyclin A associated protein in the ER)
- SAMD11 (sterile alpha motif domain containing 11)
- ALMS1 (ALMS1 centrosome and basal body associated protein)
- PRPF6 (pre-mRNA processing factor 6)
- CLCC1 (chloride channel CLIC like 1)
- TLCD3B (TLC domain containing 3B)
- VWA8 (von Willebrand factor A domain containing 8)
- AHR (aryl hydrocarbon receptor)
- POMGNT1 (protein O-linked mannose N-acetylglucosaminyltransferase 1 (beta 1,2-))
- DHX38 (DEAH-box helicase 38)
- CFAP418 (cilia and flagella associated protein 418)
- CRB2 (crumbs cell polarity complex component 2)
- ABHD12 (abhydrolase domain containing 12, lysophospholipase)
- CIB2 (calcium and integrin binding family member 2)
- ADGRV1 (adhesion G protein-coupled receptor V1)
- ARL6 (ARF like GTPase 6)
- FLVCR1 (FLVCR choline and heme transporter 1)
- CEP250 (centrosomal protein 250)

Genes annotated directly: confidence 5, MedlinePlus | confidence 4, UniProtKB-KW (77):
RDH12, ARMS2, EYS, CFH, ZNF513, PDE6A, TTLL5, GUCY2D, SEMA4A, RHO, TULP1, C9, NRL, CFI, TOPORS, PCARE, CRX, CNGB3, PRPF8, CDHR1, PROM1, HTRA1, SPATA7, ABCA4, CX3CR1,
RP1, BEST1, IMPDH1, CA4, IDH3B, KLHL7, PRCD, SNRNP200, RPGRIP1, PRPF3, PRPH2, CRB1, GUCA1B, CLRN1, RIMS1, GUCA1A, RAX2, CNGA1, ERCC6, CFB, UNC119, RAB28, IMPG2, TTC8, DRAM2,
RPE65, RBP3, USH2A, FAM161A, CNGB1, FBLN5, POC1B, ADAM9, CST3, HMCN1, NR2E3, RP2, PRPF31, PDE6B, CACNA1F, ROM1, RGR, PITPNM3, ELOVL4, KCNV2, RPGR, RP9, C3, PDE6G, MERTK,
CNNM4, C2

Genes annotated directly: confidence 5, MedlinePlus (31):
FSCN2, F13B, CETP, RLBP1, CFHR2, AIPL1, CFHR5, COL10A1, FILIP1L, CYP4V2, SAG, PDE6C, FRK, CFHR3, ASPM, RS1, WDR19, CACNA2D4, CFHR4, MT-TS2, CERKL, APOE, CFAP410, TIMP3, MAP2,
LRAT, CNGA3, CFHR1, TNFRSF10A, LIPC, COL8A1

Further genes annotated to more specific terms (3):
- CHM (CHM Rab escort protein)
- RDH5 (retinol dehydrogenase 5)
- ZFYVE26 (zinc finger FYVE-type containing 26)

Identifier: DOID:9799
Synonyms: eye degenerative diseases
Parent terms: is a neurodegenerative disease; is a eye disease
Child terms with annotated genes: retinal degeneration (176)
